Organism: Saccharomyces cerevisiae S288C
Source: Gene Ontology annotations
Aspect: biological process
Evidence codes: IGI genetic interaction; IMP mutant phenotype

Genes annotated directly (1):
- MSN4 (stress-responsive transcriptional activator MSN4): involved in, IGI with MSN2 PMID:11179418; IGI with MSN2 PMID:15922872; IMP PMID:15922872; IGI with MSN2 PMID:8641288

GO term: cellular stress response to acidic pH
Any process that results in a change in state or activity of a cell (in terms of movement, secretion, enzyme production, gene expression, etc.) as a result of a disturbance in the homeostasis of organismal or cellular pH (with pH < 7). pH is a measure of the acidity or basicity of an aqueous solution.
Identifier: GO:1990451
Parent terms: is a cellular response to chemical stress; is a cellular response to acidic pH
